hard palate palatal rugae mesenchyme
Mus musculus, Alliance of Genome Resources curated wild-type expression

Identifier: EMAPA:35642
Parent terms: is a oral region mesenchyme; part of hard palate palatal rugae
Aspect: anatomical structure

Genes expressed here (19):
- Fgfr4 (fibroblast growth factor receptor 4): (TS24, RNA in situ) PMID:20348033
- Fgf8 (fibroblast growth factor 8): (TS24, RNA in situ) PMID:20348033
- Fgf18 (fibroblast growth factor 18): (TS24, RNA in situ) PMID:20348033
- Ptch1 (patched 1): (TS24, RNA in situ) PMID:31226309
- Gli2 (GLI-Kruppel family member GLI2): (TS24, RNA in situ) PMID:31226309
- Wnt5a (WNT family member 5A): (TS24, RNA in situ) PMID:31226309
- Spry1 (sprouty RTK signaling antagonist 1): (TS24, RNA in situ) PMID:20348033
- Barx1 (BarH-like homeobox 1): (TS24, RNA in situ) PMID:31226309
- Fgf10 (fibroblast growth factor 10): (TS24, RNA in situ) PMID:20348033
- Meox2 (mesenchyme homeobox 2): (TS24, RNA in situ) PMID:29209830
- Wnt11 (WNT family member 11): (TS24, RNA in situ) PMID:31226309
- Bmp4 (bone morphogenetic protein 4): (TS24, RNA in situ) PMID:7589793
- Fgf2 (fibroblast growth factor 2): (TS24, RNA in situ) PMID:20348033
- Shox2 (SHOX homeobox 2): (TS24, RNA in situ) PMID:29209830
- Ror2 (receptor tyrosine kinase-like orphan receptor 2): (TS24, RNA in situ) PMID:31226309
- Vangl2 (VANGL planar cell polarity 2): (TS24, RNA in situ) PMID:31226309
- Pax9 (paired box 9): (TS24, RNA in situ) PMID:31226309
- Gli1 (GLI-Kruppel family member GLI1): (TS24, RNA in situ) PMID:31226309
- Fgf16 (fibroblast growth factor 16): (TS24, RNA in situ) PMID:20348033
